# abnormal fourth pharyngeal arch artery morphology

Organism: Mus musculus (genes given as human orthologs)
Source: Harmonizome dataset MPO Gene-Phenotype Associations
Set type: phenotype
Association: gene-phenotype associations from phenotyping studies of knockout mice
Measurement: association by various assays depending on phenotype

any structural anomaly of the vessels formed within the fourth pair of branchial arches in embryogenesis (Mammalian Phenotype Ontology, MP_0006354)

Genes (16):
- CHD7 (chromodomain helicase DNA binding protein 7)
- ECE1 (endothelin converting enzyme 1)
- EDN1 (endothelin 1)
- EDNRA (endothelin receptor type A)
- FOXC1 (forkhead box C1)
- FOXC2 (forkhead box C2)
- GBX2 (gastrulation brain homeobox 2)
- KAT6A (lysine acetyltransferase 6A)
- LTBP1 (latent transforming growth factor beta binding protein 1)
- MRTFB (myocardin related transcription factor B)
- NRP1 (neuropilin 1)
- PLXND1 (plexin D1)
- RIPPLY3 (ripply transcriptional repressor 3)
- SMAD7 (SMAD family member 7)
- TBX1 (T-box transcription factor 1)
- VEGFA (vascular endothelial growth factor A)

Link: http://www.informatics.jax.org/searches/Phat.cgi?id=MP:0006354
